TRAPPC3L (Homo sapiens): relations recorded in curated interaction databases

TRAPPC3L interacts with GOLM1 (IntAct) [PMID 27569582]; TRAPPC1 (BioGRID) [PMID 21525244]; TRAPPC10 (BioGRID) [PMID 21525244]; TRAPPC11 (BioGRID) [PMID 21525244]; TRAPPC12 (BioGRID) [PMID 21525244]; TRAPPC2 (BioGRID) [PMID 21525244]; TRAPPC2B (BioGRID) [PMID 21525244]; TRAPPC2L (BioGRID) [PMID 21525244]; TRAPPC4 (BioGRID) [PMID 21525244]; TRAPPC5 (BioGRID) [PMID 21525244]; TRAPPC6A (BioGRID) [PMID 21525244]; TRAPPC6B (BioGRID) [PMID 21525244]; TRAPPC8 (BioGRID) [PMID 21525244]; TRAPPC9 (BioGRID) [PMID 21525244].
TRAPPC3L is in a complex with TRAPPC1 (CORUM) [PMID 21525244]; TRAPPC10 (CORUM) [PMID 21525244]; TRAPPC11 (CORUM) [PMID 21525244]; TRAPPC12 (CORUM) [PMID 21525244]; TRAPPC2 (CORUM) [PMID 21525244]; TRAPPC2L (CORUM) [PMID 21525244]; TRAPPC3 (CORUM) [PMID 21525244]; TRAPPC4 (CORUM) [PMID 21525244]; TRAPPC5 (CORUM) [PMID 21525244]; TRAPPC6A (CORUM) [PMID 21525244]; TRAPPC6B (CORUM) [PMID 21525244]; TRAPPC8 (CORUM) [PMID 21525244]; TRAPPC9 (CORUM) [PMID 21525244].